autosomal dominant intellectual developmental disorder 48
Xenopus laevis, Alliance of Genome Resources disease annotations

An autosomal dominant intellectual developmental disorder that has material basis in heterozygous mutation in the RAC1 gene on chromosome 7p22.

Identifier: DOID:0080235
Synonyms: autosomal dominant mental retardation 48; INTELLECTUAL DISABILITY, AUTOSOMAL DOMINANT 48; MRD48; RAC1-RELATED CONDITION
Parent terms: is a autosomal dominant intellectual developmental disorder
Evidence codes: IEA electronic annotation

Associated genes (1):
- rac1.L (Rac family small GTPase 1 L homeolog): implicated via orthology, IEA based on RAC1 (Hsa)
